Organism: Homo sapiens
Source: Harmonizome dataset DGIdb Drug Targets 2026
Set type: drug
Association: protein-drug associations by data aggregation and curation
Measurement: association by data aggregation

Genes (1):
PARP1

Gene set: CICLOPIROX
1-Hydroxypyridin-2(1H)-one in which the hydrogens at positions 4 and 6 are substituted by methyl and cyclohexyl groups, repectively. A broad spectrum antigfungal agent, it also exhibits antibacterial activity against many Gram-positive and Gram-negative bacteria, and has anti-inflammatory properties. It is used a a topical treatment of fungal skin and nail infections. (Chemical Entities of Biological Interest Ontology, CHEBI_453011)
Link: https://dgidb.org/results?searchType=drug&searchTerms=CICLOPIROX
